Gene list: TG(20:3(5Z,8Z,11Z)/22:5(7Z,10Z,13Z,16Z,19Z)/20:4(5Z,8Z,11Z,14Z))
Species: Homo sapiens
Database: Harmonizome dataset HMDB Metabolites of Enzymes
Link: http://www.hmdb.ca/metabolites/HMDB51362
Set type: metabolite
Association: protein-metabolite associations by manual literature curation
Measurement: association by literature curation

Genes (34):
- APOA1 (apolipoprotein A1)
- APOA4 (apolipoprotein A4)
- APOA5 (apolipoprotein A5)
- APOB (apolipoprotein B)
- APOC3 (apolipoprotein C3)
- APOE (apolipoprotein E)
- CD36 (CD36 molecule (CD36 blood group))
- CEL (carboxyl ester lipase)
- CES1 (carboxylesterase 1)
- CETP (cholesteryl ester transfer protein)
- CPT1A (carnitine palmitoyltransferase 1A)
- CPT1B (carnitine palmitoyltransferase 1B)
- CPT2 (carnitine palmitoyltransferase 2)
- DGAT1 (diacylglycerol O-acyltransferase 1)
- DGAT2 (diacylglycerol O-acyltransferase 2)
- LIPA (lipase A, lysosomal acid type)
- LIPC (lipase C, hepatic type)
- LIPE (lipase E, hormone sensitive type)
- LIPF (lipase F, gastric type)
- LIPG (lipase G, endothelial type)
- LPL (lipoprotein lipase)
- MGLL (monoglyceride lipase)
- MOGAT1 (monoacylglycerol O-acyltransferase 1)
- MOGAT2 (monoacylglycerol O-acyltransferase 2)
- MOGAT3 (monoacylglycerol O-acyltransferase 3)
- MTTP (microsomal triglyceride transfer protein)
- P4HB (prolyl 4-hydroxylase subunit beta)
- PLB1 (phospholipase B1)
- PNLIP (pancreatic lipase)
- PNLIPRP1 (pancreatic lipase related protein 1)
- PNLIPRP2 (pancreatic lipase related protein 2 (gene/pseudogene))
- PNPLA3 (patatin like domain 3, 1-acylglycerol-3-phosphate O-acyltransferase)
- PNPLA4 (patatin like domain 4, phospholipase and triacylglycerol lipase)
- SLC27A1 (solute carrier family 27 member 1)
